Organism: Homo sapiens
Source: ChEA3 tissue library, pancreas
Content: genes co-expressed with the factor in samples of this tissue

Co-expressed genes (300):
C1orf50, MRPL57, MICOS10, ETFRF1, SAP18, WASHC3, COX16, ISCA2, ACYP1, CISD1, COMMD6, MTHFS, NDUFA12, SVBP, ATP5MG, PIGBOS1, MED11, LAMTOR2, MRPS21, PTS, TMEM35B, TM2D1, MDP1, LAMTOR5, CHCHD1,
ST20, IMMP1L, NAA38, BLOC1S1, H2AJ, VPS29, MGST3, POP5, MRPS14, SNAPC5, CMC2, GTF2A2, NDUFC2, TIMM8B, COX4I1, SRP14, TMEM258, MRPS31, C15orf61, CIAO2B, CFAP68, NDUFB10, HSBP1, IFT25, NDUFAB1,
LYPLAL1, TRAPPC4, RPL36AL, ATP5IF1, TSLIG1, TXNDC17, TMEM208, PFDN2, IFT43, PPCS, NTPCR, TRAPPC2L, NDUFS5, MPC2, SMIM1, MTIF3, CHURC1-FNTB, UQCC6, MGMT, BOLA2, ARL3, SDHAF2, EMC6, UCHL3, CNPY2,
COA8, C12orf57, TMEM256, COX14, MED4, UQCC3, MSRB2, SERF2, SPRYD7, C1orf122, EXOSC1, RNASEH2C, AC007906.1, HIKESHI, CCDC28B, RPAIN, GABARAPL2, RPS27L, TMEM223, SARNP, VKORC1, COMMD3, RABIF, PARK7, THYN1,
BACC1, ANAPC16, MRPL55, LSM10, SAT2, UQCC4, PIN4, CWC15, PCBD1, ITGAE, SELENOH, C10orf143, DYNLL1, NEDD8, IFTAP, FAM227B, AAMDC, FMC1, TRMT112, HDDC3, CRADD, TAF12, SCNM1, ZCRB1, COX5A,
NDUFB8, EEF1AKMT1, IFI27L1, PIERCE2, NOP10, NSL1, EBPL, CHMP4A, RNASEK-C17orf49, MRPL46, LYSET, DPM3, BORCS5, CKLF, MRLN, LCMT1, TMBIM4, SCGB2A1, SNAPIN, AKIP1, RP11-435I10.4, RPL32P29, PFDN5, SMCO4, PTPMT1,
RPL36A-HNRNPH2, ISCU, SPAG7, RP11-359H3.1, MRPS11, NUDT7, RBX1, TIMM9, MRPL48, DNAJC17, GGPS1, DMAC1, RPL5P8, ATP5MJ, RP11-691N7.6, C1orf53, RPL21P39, DNAJC15, ELP4, LYSMD2, FXYD2, FKBP2, TSTD1, DYRK4, RP11-87C12.2,
ZNF593, POLR3K, POMP, FLYWCH2, TMEM219, ORMDL2, SERP2, IFI27L2, MRPL52, PRR4, TMEM186, CENPS, APIP, RP11-231P20.2, CZIB, NPC2, DPCD, COX17, PSTK, TMEM126A, SNX22, DUT, RIIAD1, RP11-791G16.2, SNRPF,
COX20, ELOB, MRPS18C, CMC1, DERL2, SYCE1L, UQCR11, SLC5A2, FSD2, C11orf71, MED19, NDUFA2, AC245100.1, PDCD6IPP2, TATDN3, NDUFC2-KCTD14, MRPL20, CTD-2287O16.1, GNG10, HYPK, CFAP300, KBTBD3, COX6A1, C16orf95, MISFA,
POLR3GL, UQCR10, ZMYND12, CMB9-22P13.1, ZSWIM7, MAGOHB, ACTR10, NDUFAF1, SMIM26, GAPDHP72, H2AC25, DNAJC19, SS18L2, ATP5PF, MESP1, RP11-217O12.1, NDUFB6, GON7, TMEM126B, BOLA1, KGD4, EMC4, CCDC59, NSMCE1, FKBP3,
FAM177A1, CINP, SPACA9, SLIRP-OT1, NENF, ZBED11, DHRS12, DPY30, BOLA3, SDSL, BMS1P9, ZNF684, RPL21, MED31, STMP1, SKIC8, HSCB, MTERF2, AL928654.7, TMEM53, POLR2F, PHYH, JTB, COX5B, ASCL2,
MRPL53, UFC1, ANTKMT, SLIRP, TRAPPC2B, ACYP2, GABARAP, NDUFA7, SIVA1, CTD-2574D22.6, WBP4, COA5, SNRNP35, NDUFS4, COMMD1, LSM1, MPLKIP, FDX1, DUSP23, RP11-1099M24.7, GGACT, SMIM10L1, C11orf98, MAGOH, P2RX5-TAX1BP3

Transcription factor: CAMTA1 (calmodulin binding transcription activator 1)
